Organism: Mus musculus
Source: Alliance of Genome Resources disease annotations
Evidence codes: IEA electronic annotation

Associated genes (6):
- Ccn2 (cellular communication network factor 2): marker via orthology, IEA based on Ccn2 (Rno)
- Ace (angiotensin I converting enzyme): marker via orthology, IEA based on Ace (Rno)
- Uts2r (urotensin 2 receptor): implicated via orthology, IEA based on Uts2r (Rno)
- Uts2 (urotensin 2): marker via orthology, IEA based on Uts2 (Rno)
- Vwf (Von Willebrand factor): marker via orthology, IEA based on Vwf (Rno)
- Ccl2 (C-C motif chemokine ligand 2): marker via orthology, IEA based on Ccl2 (Rno)

Disease: endomyocardial fibrosis
A condition characterized by the thickening of the ventricular ENDOCARDIUM and subendocardium (MYOCARDIUM), seen mostly in children and young adults in the TROPICAL CLIMATE. The fibrous tissue extends from the apex toward and often involves the HEART VALVES causing restrictive blood flow into the respective ventricles (CARDIOMYOPATHY, RESTRICTIVE).
Identifier: DOID:12932
Synonyms: African endomyocardial fibrosis; Becker's disease; Endomyocardial Fibroses; endomyocardial sclerosis; obscure African cardiomyopathy
Parent terms: is a cardiomyopathy; is a restrictive cardiomyopathy
